microRNA: mmu-miR-204-5p
Species: Mus musculus
Database: DIANA-TarBase v9

Targets supported by HITS-CLIP (220):
Acsl3, Actn1, Aebp2, Ahcyl1, Akap9, Ankrd46, Anxa2, Ap3s1, Arhgap21, Arhgap5, Arid2, Arih1, Arl10, Arl6ip1, Arpc5, Asf1a, Atf2, Atxn2l, B4galt5, B4galt7, Baz1a, BC004004, Bmper, Brd4, Brd8,
C1qtnf3, Cald1, Capn7, Casc3, Cast, Cbl, Ccar1, Ccnt2, Cdc123, Cdc42bpa, Celf1, Cers6, Chd7, Chordc1, Cluh, Cmpk1, Cmtm4, Cnot4, Cnot7, Cnpy2, Col12a1, Col1a2, Col3a1, Col5a1, Col5a2,
Col5a3, Copb2, Coro1c, Csnk1d, Csnk2a2, Cul3, Dap, Dcbld1, Dcun1d3, Ddx3x, Dicer1, Dlat, Dnaaf9, Dnaja1, Dnaja3, Dnajc1, Dnm2, Dusp4, Ech1, Eif3a, Eif5a, Elk4, Emp1, Enc1, Erbb2,
Etv6, Ezr, Fam76b, Fkbp7, Fkbp9, Flnc, Fn1, Fnbp1l, Fndc5, Foxp1, Frs2, Gcc2, Gdf11, Ggnbp2, Gng12, Gnpda2, Golga3, Hcfc1, Heatr3, Herc1, Hoxc8, Hspa9, Hspg2, Ip6k2, Ipo5,
Itga7, Itsn2, Jarid2, Kcnj2, Kdelr2, Kif3a, Kif5b, Klhl11, Kmt2c, Kmt2e, Lamc1, Lhfpl6, Lman1, Lmbr1l, Lsm14a, Ltbp1, Mafg, Man2a1, Map1b, Map4, Map4k4, Mat2b, Mettl28, Mfsd11, Micu1,
Mideas, Msantd4, Mtcl1, Mxd4, Myh3, Mylpf, Myo10, Nbl1, Ncbp3, Nfat5, Nr3c1, Nrdc, Ostf1, Pard3, Pcgf3, Pdhx, Pitpna, Plekha8, Pnisr, Ppig, Ppil4, Ppm1g, Prmt5, Prpf38b, Prrc2a,
Ptpa, Ptpn3, Pum2, Qsox1, Ranbp2, Rbbp6, Rbfox2, Rbm14, Rbm39, Rnf20, Rnf44, Rock1, Rps6ka3, Rrbp1, Rreb1, Sae1, Samd4, Sema6a, Setd2, Setd5, Sfpq, Slc12a2, Slc17a5, Slc30a9, Slc31a2,
Slc35f5, Slc38a7, Slc6a8, Smim13, Snd1, Snrnp70, Srsf6, Srsf7, Ssr2, Stim2, Stk40, Stt3b, Supt6, Svil, Tent5a, Tet1, Tgfb2, Thbs1, Tln2, Tmcc1, Tmem168, Tmf1, Tmod3, Tnfaip2, Tnrc6b,
Tomm70a, Tpcn1, Tpr, Trpm7, Ttn, Ubr2, Ubxn7, Uso1, Usp9x, Vgll3, Vps13a, Wnk1, Xpo1, Ythdc1, Ythdf3, Zbtb38, Zfhx4, Zfp609, Zfp91, Zhx2

Targets supported by Western Blot, qPCR (1):
- Tmprss3 (transmembrane protease, serine 3)
